Organism: Homo sapiens
Source: Alliance of Genome Resources disease annotations
Evidence codes: IAGP association of genotype and phenotype

Associated genes (1):
- WDPCP (WD repeat containing planar cell polarity effector): implicated, IAGP

Disease: congenital heart defects, hamartomas of tongue, and polysyndactyly
A syndrome characterized by congenital heart defects, hamartomas of tongue, and polysyndactyly that has material basis in homozygous or compound heterozygous mutation in the WDPCP gene on chromosome 2p15.
Identifier: DOID:0111591
Synonyms: CHDTHP; heart defect, tongue hamartoma and polysyndactyly; heart defect-tongue hamartoma-polysyndactyly syndrome; Orstavik Lindemann Solberg syndrome; Ostravik-Lindemann-Solberg syndrome
Parent terms: is a autosomal recessive disease; is a syndactyly; is a congenital heart disease; is a syndrome; is a hamartoma; is a Tongue Neoplasms
